Organism: Rattus norvegicus
Source: Alliance of Genome Resources disease annotations
Evidence codes: IEA electronic annotation

Associated genes (1):
- Cel (carboxyl ester lipase): implicated via orthology, IEA based on CEL (Hsa)

Further genes annotated to more specific terms (10):
Sbds, Serpini2, Srp54a, Rpl3, Eif6, Tbl1xr1, Pes1, Mfn2, Eif6-ps1, Efl1

Disease: lipomatosis
A disorder characterized by the accumulation of encapsulated or unencapsulated tumor-like fatty tissue resembling LIPOMA.
Identifier: DOID:3153
Synonyms: lipomatoses
Parent terms: is a lipid metabolism disorder; is a skin disease
Child terms with annotated genes: Shwachman-Diamond syndrome (8); Pierpont syndrome (1); multiple symmetric lipomatosis (1)
